chromosome 5q deletion syndrome
Drosophila melanogaster, Alliance of Genome Resources disease annotations

A chromosomal deletion syndrome characterized by severe macrocytic anemia erythroid hypoplasia in the bone marrow, hypolobated micromegakaryocytes and that has material basis in somatic deletion of 1 allele of the RPS14, MIR145, MIR146A and/or DDX41 genes on chromosome 5q.

Identifier: DOID:0090016
Synonyms: 5q deletion syndrome; 5q- syndrome; 5q- syndrome, refractory macrocytic anemia due to 5q deletion; MYELODYSPLASTIC SYNDROME ASSOCIATED WITH ISOLATED DEL(5Q); myelodysplastic syndrome associated with isolated del(5q) chromosome abnormality
Parent terms: is a chromosomal deletion syndrome; is a macrocytic anemia
Evidence codes: IEA electronic annotation

Associated genes (2):
- RpS14b (Ribosomal protein S14b): implicated via orthology, IEA based on RPS14 (Hsa), rps14 (Dre)
- RpS14a (Ribosomal protein S14a): implicated via orthology, IEA based on RPS14 (Hsa), rps14 (Dre)
